lesB neuron
Drosophila melanogaster, Alliance of Genome Resources curated wild-type expression

Sensory neuron of the larval peripheral nervous system that innervates a lateral external sense (les) organ. These neurons are found in the thoracic and abdominal segments, they are the dorsal to the lesA neurons and ventral to lesC (Dambly-Chaudiere and Ghysen, 1986).

Identifier: FBbt:00002013
Synonyms: les B
Parent terms: is a larval intersegmental nerve sensory neuron; is a larval external sense organ sensory neuron

Genes expressed here (2):
- ct (cut): (embryonic stage 12, immunohistochemistry) PMID:1977661
- Root (Rootletin): (late embryonic stage, immunohistochemistry) PMID:26483560
